Organism: Candida albicans SC5314
Source: Gene Ontology annotations
Aspect: molecular function
Evidence codes: IEA electronic annotation

Genes annotated directly (1):
- DCP2 (decapping enzyme complex catalytic subunit): enables, IEA

GO term: 5'-(N(7)-methylguanosine 5'-triphospho)-[mRNA] hydrolase activity
Catalysis of the reaction: a 5'-end (N7-methyl 5'-triphosphoguanosine)-ribonucleoside in mRNA + H2O = a 5'-end phospho-ribonucleoside in mRNA + N7-methyl-GDP + H+.
Identifier: GO:0140933
Synonyms: m(7)GpppN-mRNA hydrolase activity
Parent terms: is a pyrophosphatase activity
